MP_ABNORMAL_INTERCALATED_DISK_MORPHOLOGY
Mus musculus, MSigDB 2026.2.Mm, Mammalian Phenotype Ontology

any structural anomaly in the electron dense junctional complex, at the end to end contacts of cardiac muscle cells, that contains two types of membrane junctions i.e. gap junctions and desmosomes; the intercalated discs permit communication between the cells such that there is a sequential contraction of the cells from the bottom of the ventricle to the top, facilitating maximal ejection of blood from the ventricle during contraction

Exact source: MP:0006267

Members (18):
Alpk3, Ate1, Calr, Cmya5, Csrp2, Csrp3, Des, Dsg2, Esr2, Ighmbp2, Jup, Lmod2, Mypn, Plec, Ppp1r13l, Vcl, Xirp1, Xirp2
